Organism: Homo sapiens
Source: Enrichr library PFOCR Pathways 2023
Set type: genes read from a pathway figure of a published paper
Resource: https://pfocr.wikipathways.org/

Genes (9):
IRF9, IFNAR2, TYK2, IFNAR1, IRF3, STAT1, TBK1, STAT2, TLR4

Set: PMC7167007 F1
Study: PMC7167007
